# Gastrin_CCK2R_240212

Organism: Homo sapiens
Source: PANTHER Pathway, Enrichment Map gene sets

Genes (131):
ADCY1 AKAP1 AKT1 AKT1S1 ARAF ARHGEF28 ARRB2 ATF2 BAD BAX BCAR1 BCL2 BCL2L1 BRAF CALM1 CAMK4 CASP3 CCK CCKBR CD38 CDC42 CDH1 CETP CLU CREB1
CREM CRK CTNNB1 CXCL8 EGR1 EIF4E EIF4EBP1 ELAVL1 ELK1 ELK4 FOS FOXO1 FOXO3 GAST GNB1 GNG2 GRB2 GSK3B GUCY2D HBEGF HDAC7 HSPB1 IER3 IRS1 ITGAV
ITGB1 ITPR1 JAK2 JUN LYN MAP2K1 MAP2K2 MAP2K4 MAP2K5 MAP2K6 MAP3K11 MAP3K14 MAPK1 MAPK10 MAPK14 MAPK3 MAPK7 MAPK8 MAPK9 MEF2B MEF2C MEF2D MMP3 NFATC2 NFKBIA
NOS1 NR2C2 ODC1 PAK1 PDPK1 PIK3CB PIK3R1 PLA2G4A PLAU PLCG1 PPARG PPP3CA PRKACA PRKACB PRKACG PRKCA PRKCB PRKCD PRKCE PRKCH PRKCQ PRKD1 PRKD2 PRKG1 PTGS2
PTK2 PTK2B PTPN11 PXN RAC1 RAF1 RHEB RHOA ROCK1 RPS6 RPS6KA1 RPS6KA3 RPS6KB1 RYR1 RYR2 RYR3 SHC1 SLC18A2 SNAI1 SOS1 SP1 SP3 SRC SRF STAT3
TCF4 TPCN1 TPCN2 TRAF6 YES1 YWHAB

Identifier: P06959
